GO0051787 misfolded protein binding
Homo sapiens, miEAA, miRWalk GO mature

microRNAs (19):
hsa-miR-335-5p, hsa-miR-26b-5p, hsa-miR-16-5p, hsa-miR-877-5p, hsa-miR-30a-5p, hsa-miR-505-3p, hsa-miR-18a-3p, hsa-miR-96-5p, hsa-miR-204-5p, hsa-miR-320a-3p, hsa-miR-615-3p, hsa-miR-125b-5p, hsa-miR-1-3p, hsa-miR-100-5p, hsa-miR-32-5p, hsa-miR-93-3p, hsa-miR-215-5p, hsa-miR-425-5p, hsa-miR-192-5p
